Organism: Drosophila melanogaster
Source: FlyEnrichr library GO Biological Process 2018
Set type: genes annotated to a Gene Ontology biological process

Genes (18):
acj6, Cdk5alpha, CG4328, Dronc, ems, ena, fs(1)h, Girdin, Liprin-alpha, Mical, nompA, nanos, Rab5, Rac1, Ras85D, sim, tsr, Ube3a

Gene set: BuGZ
